mRNA processing
Pseudomonas aeruginosa PAO1, Gene Ontology annotations

Any process involved in the conversion of a primary mRNA transcript into one or more mature mRNA(s) prior to translation into polypeptide.

Identifier: GO:0006397
Parent terms: is a RNA processing; is a mRNA metabolic process
Aspect: biological process
Evidence codes: IEA electronic annotation

Genes annotated directly (1):
- rnc (ribonuclease III): involved in, IEA
